Organism: Homo sapiens
Source: CellMarker 2.0
Tissue: Spleen
Condition: normal

Marker genes (3):
- PROM1 (prominin 1): experiment (PMID 31892341)
- HOXA9 (homeobox A9): experiment (PMID 31892341)
- CD34 (CD34 molecule): experiment (PMID 31892341)

Cell type: CD34+ progenitor cell, Spleen
Cell Ontology: CL:0002003
Papers: scRNA-seq assessment of the human lung, spleen, and esophagus tissue stability after cold preservation. Genome biology 2020 (PMID 31892341)
